Glycogen storage disease due to lactate dehydrogenase M-subunit deficiency ORPHA:284426
Homo sapiens, Enrichr library Orphanet Augmented 2021

Set type: genes associated with a disease
Resource: http://www.orphadata.org/

Genes (101):
- IMPDH2 (inosine monophosphate dehydrogenase 2)
- KDELR2 (KDEL endoplasmic reticulum protein retention receptor 2)
- RARS1 (arginyl-tRNA synthetase 1)
- ETF1 (eukaryotic translation termination factor 1)
- EIF5A (eukaryotic translation initiation factor 5A)
- PSMA1 (proteasome 20S subunit alpha 1)
- STOML2 (stomatin like 2)
- PGAM1 (phosphoglycerate mutase 1)
- MRPL51 (mitochondrial ribosomal protein L51)
- TMED2 (transmembrane p24 trafficking protein 2)
- EIF3I (eukaryotic translation initiation factor 3 subunit I)
- LDHA (lactate dehydrogenase A)
- MRPL15 (mitochondrial ribosomal protein L15)
- PSMD11 (proteasome 26S subunit, non-ATPase 11)
- C1QBP (complement C1q binding protein)
- MTCH2 (mitochondrial carrier 2)
- HSPD1 (heat shock protein family D (Hsp60) member 1)
- TPI1 (triosephosphate isomerase 1)
- NPM1 (nucleophosmin 1)
- PA2G4 (proliferation-associated 2G4)
- IMMT (inner membrane mitochondrial protein)
- PRMT5 (protein arginine methyltransferase 5)
- VDAC2 (voltage dependent anion channel 2)
- MRPS15 (mitochondrial ribosomal protein S15)
- ILF2 (interleukin enhancer binding factor 2)
- CCT4 (chaperonin containing TCP1 subunit 4)
- GLO1 (glyoxalase I)
- TUBA1C (tubulin alpha 1c)
- PRDX1 (peroxiredoxin 1)
- PSMD14 (proteasome 26S subunit, non-ATPase 14)
- TFG (trafficking from ER to golgi regulator)
- INTS13 (integrator complex subunit 13)
- GAPDH (glyceraldehyde-3-phosphate dehydrogenase)
- PDCD5 (programmed cell death 5)
- PRDX3 (peroxiredoxin 3)
- VDAC1 (voltage dependent anion channel 1)
- ATIC (5-aminoimidazole-4-carboxamide ribonucleotide formyltransferase/IMP cyclohydrolase)
- CCT8 (chaperonin containing TCP1 subunit 8)
- CCT5 (chaperonin containing TCP1 subunit 5)
- EIF2S1 (eukaryotic translation initiation factor 2 subunit alpha)
- ENO1 (enolase 1)
- TOMM5 (translocase of outer mitochondrial membrane 5)
- NME2 (NME/NM23 nucleoside diphosphate kinase 2)
- OLA1 (Obg like ATPase 1)
- PBK (PDZ binding kinase)
- IARS2 (isoleucyl-tRNA synthetase 2, mitochondrial)
- PDIA6 (protein disulfide isomerase family A member 6)
- GLRX3 (glutaredoxin 3)
- MRTO4 (MRT4 homolog, ribosome maturation factor)
- METAP1 (methionyl aminopeptidase 1)
- PSMG1 (proteasome assembly chaperone 1)
- SLC25A5 (solute carrier family 25 member 5)
- RRM1 (ribonucleotide reductase catalytic subunit M1)
- HSPA9 (heat shock protein family A (Hsp70) member 9)
- AHCY (adenosylhomocysteinase)
- FARSB (phenylalanyl-tRNA synthetase subunit beta)
- PSMB2 (proteasome 20S subunit beta 2)
- ABCE1 (ATP binding cassette subfamily E member 1)
- PSMD1 (proteasome 26S subunit, non-ATPase 1)
- ATP5F1B (ATP synthase F1 subunit beta)
- EIF2S2 (eukaryotic translation initiation factor 2 subunit beta)
- GNPNAT1 (glucosamine-phosphate N-acetyltransferase 1)
- LRRC59 (leucine rich repeat containing 59)
- TARS1 (threonyl-tRNA synthetase 1)
- GTPBP4 (GTP binding protein 4)
- PSMC3 (proteasome 26S subunit, ATPase 3)
- GART (phosphoribosylglycinamide formyltransferase, phosphoribosylglycinamide synthetase, phosphoribosylaminoimidazole synthetase)
- TIMM17A (translocase of inner mitochondrial membrane 17A)
- GORASP2 (golgi reassembly stacking protein 2)
- NUP37 (nucleoporin 37)
- ACTL6A (actin like 6A)
- PRDX4 (peroxiredoxin 4)
- AK2 (adenylate kinase 2)
- NME1 (NME/NM23 nucleoside diphosphate kinase 1)
- GMNN (geminin DNA replication inhibitor)
- TSR1 (TSR1 ribosome maturation factor)
- PSMB7 (proteasome 20S subunit beta 7)
- MRPS35 (mitochondrial ribosomal protein S35)
- STT3A (STT3 oligosaccharyltransferase complex catalytic subunit A)
- PPA1 (inorganic pyrophosphatase 1)
- TUBG1 (tubulin gamma 1)
- RPF2 (ribosome production factor 2 homolog)
- MRPL3 (mitochondrial ribosomal protein L3)
- SLC35F2 (solute carrier family 35 member F2)
- EBNA1BP2 (EBNA1 binding protein 2)
- GARS1 (glycyl-tRNA synthetase 1)
- CCT6A (chaperonin containing TCP1 subunit 6A)
- PPIA (peptidylprolyl isomerase A)
- KARS1 (lysyl-tRNA synthetase 1)
- RAN (RAN, member RAS oncogene family)
- MRPL37 (mitochondrial ribosomal protein L37)
- MRPL17 (mitochondrial ribosomal protein L17)
- RPN2 (ribophorin II)
- MRPL13 (mitochondrial ribosomal protein L13)
- NOP16 (NOP16 nucleolar protein)
- CSE1L (chromosome segregation 1 like)
- TIMM23 (translocase of inner mitochondrial membrane 23)
- PGK1 (phosphoglycerate kinase 1)
- UTP4 (UTP4 small subunit processome component)
- PSMC2 (proteasome 26S subunit, ATPase 2)
- DARS1 (aspartyl-tRNA synthetase 1)
